Organism: Homo sapiens
Source: Enrichr library Rare Diseases AutoRIF Gene Lists
Set type: genes associated with a disease
Resource: https://amp.pharm.mssm.edu/geneshot/

Genes (141):
- ACVR1 (activin A receptor type 1)
- ADA (adenosine deaminase)
- AGA (aspartylglucosaminidase)
- AIDA (axin interactor, dorsalization associated)
- AIP (AHR interacting HSP90 co-chaperone)
- AKAP3 (A-kinase anchoring protein 3)
- AKAP4 (A-kinase anchoring protein 4)
- ALMS1 (ALMS1 centrosome and basal body associated protein)
- AMH (anti-Mullerian hormone)
- ANG (angiogenin)
- ANO5 (anoctamin 5)
- AREG (amphiregulin)
- BAD (BCL2 associated agonist of cell death)
- BCR (BCR activator of RhoGEF and GTPase)
- BMP2 (bone morphogenetic protein 2)
- BMP4 (bone morphogenetic protein 4)
- C2 (complement C2)
- C3 (complement C3)
- C5 (complement C5)
- C6 (complement C6)
- CAD (carbamoyl-phosphate synthetase 2, aspartate transcarbamylase, and dihydroorotase)
- CAST (calpastatin)
- CCDC39 (coiled-coil domain 39 molecular ruler complex subunit)
- CD34 (CD34 molecule)
- CD44 (CD44 molecule (IN blood group))
- CD68 (CD68 molecule)
- CDC73 (cell division cycle 73)
- CDK4 (cyclin dependent kinase 4)
- CDKN1B (cyclin dependent kinase inhibitor 1B)
- CEACAM5 (CEA cell adhesion molecule 5)
- CFD (complement factor D)
- COIL (coilin)
- COL1A1 (collagen type I alpha 1 chain)
- COL1A2 (collagen type I alpha 2 chain)
- CPD (carboxypeptidase D)
- CSK (C-terminal Src kinase)
- CTNNB1 (catenin beta 1)
- CTNS (cystinosin, lysosomal cystine transporter)
- CYP19A1 (cytochrome P450 family 19 subfamily A member 1)
- DMP1 (dentin matrix acidic phosphoprotein 1)
- DNAH1 (dynein axonemal heavy chain 1)
- DNAH5 (dynein axonemal heavy chain 5)
- DNAI1 (dynein axonemal intermediate chain 1)
- DPY19L2 (dpy-19 like 2)
- DSP (desmoplakin)
- EGF (epidermal growth factor)
- EMB (embigin)
- FAS (Fas cell surface death receptor)
- FES (FES proto-oncogene, tyrosine kinase)
- FGF2 (fibroblast growth factor 2)
- FGF23 (fibroblast growth factor 23)
- FGFR3 (fibroblast growth factor receptor 3)
- FH (fumarate hydratase)
- FOS (Fos proto-oncogene, AP-1 transcription factor subunit)
- FRY (FRY microtubule binding protein)
- FURIN (furin, paired basic amino acid cleaving enzyme)
- GALE (UDP-galactose-4-epimerase)
- GAN (gigaxonin)
- GFAP (glial fibrillary acidic protein)
- GHRH (growth hormone releasing hormone)
- GNAS (GNAS complex locus)
- GPC1 (glypican 1)
- GSTP1 (glutathione S-transferase pi 1)
- HDAC4 (histone deacetylase 4)
- HIF1A (hypoxia inducible factor 1 subunit alpha)
- HP (haptoglobin)
- IBSP (integrin binding sialoprotein)
- IGF1 (insulin like growth factor 1)
- IHH (Indian hedgehog signaling molecule)
- IL6 (interleukin 6)
- INHA (inhibin subunit alpha)
- ITCH (itchy E3 ubiquitin protein ligase)
- JUP (junction plakoglobin)
- KY (kyphoscoliosis peptidase)
- LRP5 (LDL receptor related protein 5)
- MAK (male germ cell associated kinase)
- MAL (mal, T cell differentiation protein (MAL blood group))
- MALL (mal, T cell differentiation protein like)
- MARCO (macrophage receptor with collagenous structure)
- MARS1 (methionyl-tRNA synthetase 1)
- MDM2 (MDM2 proto-oncogene)
- MEN1 (menin 1)
- MKI67 (marker of proliferation Ki-67)
- MSC (musculin)
- MSN (moesin)
- MSX2 (msh homeobox 2)
- MTOR (mechanistic target of rapamycin kinase)
- MYC (MYC proto-oncogene, bHLH transcription factor)
- NF1 (neurofibromin 1)
- NODAL (nodal growth differentiation factor)
- NSF (N-ethylmaleimide sensitive factor, vesicle fusing ATPase)
- OAT (ornithine aminotransferase)
- OSCAR (osteoclast associated Ig-like receptor)
- PCNA (proliferating cell nuclear antigen)
- PDPN (podoplanin)
- PHEX (phosphate regulating endopeptidase X-linked)
- PIP (prolactin induced protein)
- PKP2 (plakophilin 2)
- POLE (DNA polymerase epsilon, catalytic subunit)
- POMC (proopiomelanocortin)
- POR (cytochrome p450 oxidoreductase)
- PRKACA (protein kinase cAMP-activated catalytic subunit alpha)
- PRKAR1A (protein kinase cAMP-dependent type I regulatory subunit alpha)
- PRL (prolactin)
- PTGS2 (prostaglandin-endoperoxide synthase 2)
- PTH (parathyroid hormone)
- PTS (6-pyruvoyltetrahydropterin synthase)
- RAN (RAN, member RAS oncogene family)
- RASAL1 (RAS protein activator like 1)
- RB1 (RB transcriptional corepressor 1)
- REN (renin)
- RHO (rhodopsin)
- RIOX2 (ribosomal oxygenase 2)
- RPE (ribulose-5-phosphate-3-epimerase)
- RS1 (retinoschisin 1)
- RUNX2 (RUNX family transcription factor 2)
- SATB2 (SATB homeobox 2)
- SCD (stearoyl-CoA desaturase)
- SH3BP2 (SH3 domain binding protein 2)
- SHH (sonic hedgehog signaling molecule)
- SMS (spermine synthase)
- SOST (sclerostin)
- SPARC (secreted protein acidic and cysteine rich)
- SPP1 (secreted phosphoprotein 1)
- SQSTM1 (sequestosome 1)
- SRI (sorcin)
- STX16 (syntaxin 16)
- TGFB1 (transforming growth factor beta 1)
- TGFB2 (transforming growth factor beta 2)
- TGFB3 (transforming growth factor beta 3)
- TNFRSF11A (TNF receptor superfamily member 11a)
- TNFRSF11B (TNF receptor superfamily member 11b)
- TNFSF11 (TNF superfamily member 11)
- TP53 (tumor protein p53)
- TRH (thyrotropin releasing hormone)
- TRIO (trio Rho guanine nucleotide exchange factor)
- UBC (ubiquitin C)
- UNG (uracil DNA glycosylase)
- USP6 (ubiquitin specific peptidase 6)
- VIP (vasoactive intestinal peptide)
- VPS13B (vacuolar protein sorting 13 homolog B)

Gene list: Fibrous dysplasia
